Organism: Mus musculus
Source: miEAA, GO Annotations indirect mature

microRNAs (34):
- mmu-let-7b-5p
- mmu-miR-101a-3p
- mmu-miR-101b-3p
- mmu-miR-106a-5p
- mmu-miR-107-3p
- mmu-miR-129-5p
- mmu-miR-144-3p
- mmu-miR-149-5p
- mmu-miR-150-5p
- mmu-miR-155-5p
- mmu-miR-15a-5p
- mmu-miR-15b-5p
- mmu-miR-16-5p
- mmu-miR-17-3p
- mmu-miR-182-5p
- mmu-miR-195a-5p
- mmu-miR-199a-3p
- mmu-miR-199a-5p
- mmu-miR-20b-5p
- mmu-miR-210-3p
- mmu-miR-210-5p
- mmu-miR-214-3p
- mmu-miR-221-3p
- mmu-miR-29b-1-5p
- mmu-miR-3065-5p
- mmu-miR-30e-5p
- mmu-miR-31-5p
- mmu-miR-322-5p
- mmu-miR-335-3p
- mmu-miR-342-5p
- mmu-miR-350-3p
- mmu-miR-452-5p
- mmu-miR-5101
- mmu-miR-709

microRNA set: regulation of aerobic respiration (GO:1903715)
